# medulla layer M8

Organism: Drosophila melanogaster
Source: Alliance of Genome Resources curated wild-type expression

Lateral-most layer of the inner medulla, immediately medial to the serpentine layer.

Genes expressed here (2):
- DIP-gamma (Dpr-interacting protein gamma): (pharate adult stage P15, in situ reporter) PMID:26687361; (pharate adult stage P13, in situ reporter) PMID:26687361; 4 more
- ort (ora transientless): (adult stage, in situ reporter) PMID:24507194; (adult stage, in situ reporter) PMID:18957224

Identifier: FBbt:00003758
Synonyms: medulla layer 8
Parent terms: is a medulla layer; part of inner medulla
